# resistance to chemicals: normal (camptothecin)

Organism: Saccharomyces cerevisiae S288C
Source: Saccharomyces Genome Database phenotype annotations

Genes whose perturbation gives this phenotype (2):
- TOF1 (Tof1p): reduction of function, classical genetics, YPD PMID:33166393
- TRF5 (non-canonical poly(A) polymerase TRF5): null, classical genetics PMID:12665575

Parent terms: is a resistance to chemicals: normal
